Organism: Mus musculus
Source: miEAA, miRTarBase mature

microRNAs (10):
mmu-miR-10a-5p mmu-miR-10b-5p mmu-miR-1946a mmu-miR-290a-5p mmu-miR-292a-5p mmu-miR-3082-5p mmu-miR-3102-5p mmu-miR-323-5p mmu-miR-339-5p mmu-miR-706

microRNA set: Cybrd1
